Transcription factor: HOXD8 (homeobox D8)
Species: Homo sapiens
Database: ChEA3 tissue library, fibroblast
Content: genes co-expressed with the factor in samples of this tissue

Co-expressed genes (300):
HOXD4, HOXD3, NRN1, EN1, HOXC6, HOXC8, AC009336.19, ADAMTSL1, UBL3, HOXC4, BMPER, BNC1, KCNK2, XG, SETD7, FRMD3, RAD23B, FGF2, TLX2, TENM2, IRX2, FOXD1, NR1D2, ZP4, SLCO1B3,
IPO7, EMP1, RP11-566K19.11, RAD23BP3, ADCY7, ATP13A3, HOXC5, IRX5, TAFA5, IRX1, GREM2, IGHV1OR15-6, ISLR, SPAG9, STAG1, IPO5, PRKD3, C11orf87, ATP11B, PURB, UBE3C, METRNL, SACS, NR3C1, DPY19L1,
ZFP91, HTRA1, PCGF5, SGCD, MYO1B, IL20RB, HAND2, FAM20B, DDX6, PICALM, DNER, ARB2BP, MYO1E, MTPN, FUCA1P1, MYO1D, SERTAD2, VGLL3, SERPINB4, PPIF, NEK7, LNX1, PAFAH1B1, FYN, AC073135.3,
PDS5A, ZDHHC20, MBD2, ANLN, ERLIN1, ARHGAP35, AGPS, RASSF8, HCLS1, FOXL2, TMEM119, SP9, CAB39, RRAS2, PSD3, XPOT, MXRA7, CCDC80, EFR3A, GBE1, LPXN, LRRC15, MCMBP, SLC43A3, NDNF,
WDR82, MTURN, ITGBL1, TMX2P1, HAS2, FSTL1, EGLN1, NIBAN1, KCNQ5, MRPL49P2, FN1, ALX1, ZHX1, SMCHD1, ZIC4, VIM, IGFBP3, CD109, CLTC, CYTH3, DDX53, FBN1, AC073621.2, KLHL15, STT3B,
HSPA8, ESYT2, TM9SF3, LOX, PLPP3, TRAM2, CCNY, MFAP5, SLIT3, ARHGAP21, G0S2, LIMA1, LNPEP, AHNAK2, AOX1, CRISP3, HSPA13, HSPB7, GDNF, SLC9A7, MET, FBXL3, SORCS2, SASH1, KDM1B,
ITGA11, YAP1, TLN2, LGR4, DEK, BMI1, TASOR2, NCKAP1, DHX9, KCTD4, AHCTF1, ARHGAP29, GSK3B, MCL1, SPIRE1, SH3D19, XPO1, STEAP1B, ZFYVE9, GREM1, TGFBR3, RP11-96J15.1, NRP1, RLIM, RCN3,
NOTCH2, MAP3K3, MMP3, JDP2, RP11-834C11.12, OSBPL8, STRN, KBTBD11, ABCE1, NRIP1, TOP2A, TENM3, DDX3X, CTSZ, JOSD1, TBC1D9, TRIP12, MALT1, UHMK1, UAP1, SLC35F2, FEM1B, SLC30A1, BLTP2, THAP12,
RBPMS2P1, FLRT2, SWAP70, HIF1A, LDHAL6B, MAPK1, ETF1, RAB23, CCDC93, OPCML, CH25H, PTPN14, EMILIN2, CNST, ATL3, RCAN2, FAM180A, FOXG1, SP3, KIF5B, NFIX, DQX1, SEMA3C, TSHZ2, NUP153,
TOPBP1, OGFRL1, PRKAA1, CLMP, APPL1, GNG12, DENND5A, VSTM4, NECTIN3, MAP4K4, MAN1A1, WIPF1, HNRNPK, HOXC9, ATP2B1, RANBP9, NUFIP2, AKAP11, KRTAP4-11, SPANXN4, GADD45B, RBL1, LPGAT1, AGTR1, INSYN2B,
ANKRD13A, WDFY3, MED13, SSR3, IRX3, COMP, SLK, ERBIN, RRM1, AK5, HIVEP2, ITGB2, ZMYND11, RBBP8, ZNF664, TWIST1, CEP120, EHBP1, GABRE, PAM, ANKIB1, CANX, CAMSAP2, BMP2K, CSDE1,
ZIC1, BIRC2, HEATR1, MAP3K2, COL8A1, SUZ12, FOSL2, NLGN1, EHBP1L1, RANBP2, RP11-564D11.3, NKX2-6, RACGAP1, RP11-110I1.5, DDX21, FAM13B, PBRM1, RP11-219A15.1, TCF19, PRLR, VIRMA, NUP98, B3GLCT, ATP8B2, PTGFR
